GO term: response to serotonin
Species: Gallus gallus
Database: Gene Ontology annotations
Description: Any process that results in a change in state or activity of a cell or an organism (in terms of movement, secretion, enzyme production, gene expression, etc.) as a result of a serotonin stimulus.
Identifier: GO:1904014
Parent terms: is a response to monoamine; is a response to oxygen-containing compound
Child terms with annotated genes: cellular response to serotonin (1)
Aspect: biological process
Evidence codes: IDA direct assay

Genes annotated directly (1):
- GNRH1 (gonadotropin releasing hormone 1): involved in, IDA (occurs in perikaryon) PMID:3277716

Further genes annotated to more specific terms (1):
- TGM2 (transglutaminase 2)
